GO term: negative regulation of antigen processing and presentation of peptide antigen via MHC class II
Species: Bos taurus
Database: Gene Ontology annotations
Description: Any process that stops, prevents, or reduces the frequency, rate, or extent of antigen processing and presentation of peptide antigen via MHC class II.
Identifier: GO:0002587
Synonyms: down regulation of antigen processing and presentation of peptide antigen via MHC class II; down-regulation of antigen processing and presentation of peptide antigen via MHC class II; downregulation of antigen processing and presentation of peptide antigen via MHC class II; negative regulation of peptide antigen processing and presentation via MHC class II
Parent terms: is a negative regulation of antigen processing and presentation of peptide or polysaccharide antigen via MHC class II; is a negative regulation of antigen processing and presentation of peptide antigen; is a regulation of antigen processing and presentation of peptide antigen via MHC class II
Regulates: negatively regulates antigen processing and presentation of peptide antigen via MHC class II
Aspect: biological process
Evidence codes: IEA electronic annotation

Genes annotated directly (1):
- BOLA-DOA (major histocompatibility complex, class II, DO alpha): involved in, IEA
